# ubiquinone biosynthesis

Organism: Homo sapiens
Source: Harmonizome dataset KEGG Pathways
Set type: pathway
Association: protein-pathway associations from curated pathways
Measurement: association by literature curation

The chemical reactions and pathways resulting in the formation of ubiquinone, a lipid-soluble electron-transporting coenzyme. (Gene Ontology, GO_0006744)

Genes (15):
- COQ2 (coenzyme Q2, polyprenyltransferase)
- COQ3 (coenzyme Q3, methyltransferase)
- COQ5 (coenzyme Q5, methyltransferase)
- COQ6 (coenzyme Q6, monooxygenase)
- COQ7 (coenzyme Q7, hydroxylase)
- MT-ND1 (mitochondrially encoded NADH dehydrogenase 1)
- MT-ND2 (mitochondrially encoded NADH dehydrogenase 2)
- MT-ND3 (mitochondrially encoded NADH dehydrogenase 3)
- MT-ND4 (mitochondrially encoded NADH dehydrogenase 4)
- MT-ND4L (mitochondrially encoded NADH 4L dehydrogenase)
- MT-ND5 (mitochondrially encoded NADH dehydrogenase 5)
- MT-ND6 (mitochondrially encoded NADH dehydrogenase 6)
- NDUFA12 (NADH:ubiquinone oxidoreductase subunit A12)
- NDUFA13 (NADH:ubiquinone oxidoreductase subunit A13)
- NDUFB11 (NADH:ubiquinone oxidoreductase subunit B11)
